Organism: Bos taurus
Source: Gene Ontology annotations
Aspect: biological process
Evidence codes: IBA biological aspect of ancestor; IEA electronic annotation; ISS sequence or structural similarity

Genes annotated directly (4):
- AZIN2 (antizyme inhibitor 2): involved in, IBA
- F1MXF0: involved in, IBA
- ODC1 (ornithine decarboxylase 1): involved in, ISS; IBA
- PAOX (polyamine oxidase): involved in, IEA

GO term: putrescine biosynthetic process
The chemical reactions and pathways resulting in the formation of putrescine, 1,4-diaminobutane; putrescine can be synthesized from arginine or ornithine and is the metabolic precursor of spermidine and spermine.
Identifier: GO:0009446
Synonyms: putrescine anabolism; putrescine biosynthesis; putrescine formation; putrescine synthesis
Parent terms: is a polyamine biosynthetic process; is a putrescine metabolic process
